Organism: Mus musculus
Source: MSigDB 2026.2.Mm, GO molecular function

Members (8):
Acp3 Acp6 Ephx2 Plpp1 Plpp4 Plpp5 Plpp6 Plppr4

Gene set: GOMF_LYSOPHOSPHATIDIC_ACID_PHOSPHATASE_ACTIVITY
lysophosphatidic acid phosphatase activity
Exact source: GO:0052642
